Gene set: embryo osmotic pressure sensitive early emb WBPhenotype:0001177
Species: Caenorhabditis elegans
Database: WormEnrichr library RNAi Phenotypes WormBase 2018
Set type: genes associated with a phenotype

Genes (27):
atad-3, puf-3, memi-1, cyp-31A2, memi-3, perm-1, cyp-31A5, chs-1, sds-22, memi-2, cpg-2, ran-1, ify-1, gfat-2, rpt-5, plk-1, rpt-2, gfat-1, rpn-3, cdk-1, emb-27, cyp-31A3, rpn-7, ptr-2, puf-11,
nud-1, cpg-1
